# FIZ1 (FLT3 interacting zinc finger 1)

Organism: Homo sapiens
Source: RegNetwork

Targets (2):
- FLT3 (fms related receptor tyrosine kinase 3)
- NRL (neural retina leucine zipper)
